S-adenosyl-L-methionine:S-adenosyl-L-homocysteine antiporter activity
Rattus norvegicus, Gene Ontology annotations

Catalysis of the reaction: S-adenosyl-L-homocysteine(out) + S-adenosyl-L-methionine(in) = S-adenosyl-L-homocysteine(in) + S-adenosyl-L-methionine(out).

Identifier: GO:0180003
Parent terms: is a S-adenosyl-L-methionine transmembrane transporter activity; is a amino acid transmembrane transporter activity; is a purine nucleoside transmembrane transporter activity; is a antiporter activity; is a carboxylic acid transmembrane transporter activity; is a modified amino acid transmembrane transporter activity
Aspect: molecular function
Evidence codes: IEA electronic annotation; ISO sequence orthology

Genes annotated directly (1):
- Slc25a26 (solute carrier family 25 member 26): enables, IEA; ISO
